hsa-miR-1295
Homo sapiens, Harmonizome dataset TargetScan Predicted Conserved microRNA Targets

microRNA 1295a. microRNAs (miRNAs) are short (20-24 nt) non-coding RNAs that are involved in post-transcriptional regulation of gene expression in multicellular organisms by affecting both the stability and translation of mRNAs. miRNAs are transcribed by RNA polymerase II as part of capped and polyadenylated primary transcripts (pri-miRNAs) that can be either protein-coding or non-coding. The primary transcript is cleaved by the Drosha ribonuclease III enzyme to produce an approximately 70-nt stem-loop precursor miRNA (pre-miRNA), which is further cleaved by the cytoplasmic Dicer ribonuclease to generate the mature miRNA and antisense miRNA star (miRNA*) products. The mature miRNA is incorporated into a RNA-induced silencing complex (RISC), which recognizes target mRNAs through imperfect base pairing with the miRNA and most commonly results in translational inhibition or destabilization of the target mRNA. The RefSeq represents the predicted microRNA stem-loop. [provided by RefSeq, Sep 2009] (NCBI Entrez Gene Database, 100302178)

Link: http://www.targetscan.org/cgi-bin/targetscan/vert_70/targetscan.cgi?mirg=hsa-miR-1295
Set type: microRNA
Association: target gene-microRNA associations predicted using conserved miRNA seed sequences
Measurement: association by computational motif search

Genes (19):
ZEB2, SPIRE2, SCARA5, ACVR2B, SLMAP, RGS9BP, PDP2, DCAF8, SLC4A4, EBF3, RBM41, ARHGAP35, DLGAP2, GJC1, TMEM170B, PCGF5, FBXO32, WASF2, FOXP2
